# PBK (PDZ binding kinase)

Organism: Homo sapiens
Source: KEA3, The Kinase Library library
Content: substrates predicted from peptide-array kinase motifs

Predicted substrates (761):
ABCD3, ABHD12, ABI1, ABI2, ABI3, ABLIM3, ACSS2, ADGRE5, ADSL, AFAP1, AFTPH, AHDC1, AHNAK, AHNAK2, AJUBA, AKAP12, AKAP8, AKT1S1, ALDH2, ALOX5, ALPK3, AMOTL2, ANKHD1, ANLN, AP1M1,
APBA3, APC, APTX, AR, ARCN1, ARFGEF3, ARFIP1, ARHGAP17, ARHGAP21, ARHGAP22, ARHGAP25, ARHGAP39, ARHGEF11, ARHGEF17, ARID1A, ARK2N, ASAP3, ATG9A, ATXN2L, AVPI1, BAG4, BAHCC1, BAHD1, BAIAP2, BAIAP2L2,
BAZ2A, BCAR1, BCAR3, BCL11A, BCL9L, BCOR, BECN1, BICC1, BIN2, BPTF, BRCA1, BRD2, BRD7, BSDC1, BUD13, CACNB3, CAMK2D, CAMKK1, CAMSAP1, CAMSAP3, CAP1, CAPG, CAPN2, CARD10, CARD9,
CASKIN1, CASP3, CAT, CAVIN3, CBLB, CBX8, CCDC61, CCDC88A, CCDC88B, CCNL2, CDAN1, CDC25A, CDC25C, CDC42BPB, CDC42BPG, CDCA7, CDK12, CDKN1A, CEACAM1, CENPV, CEP170, CEP170B, CFL1, CHD1, CHEK1,
CHERP, CHUK, CIRBP, CKAP5, CKB, CKM, CKMT2, CLCC1, CLDN18, CLDN3, CLINT1, CLTC, CORO7, CPT1C, CRACD, CRACR2B, CRAMP1, CREBBP, CRIP2, CRK, CRTC2, CRTC3, CRYAA, CSNK1E, CSNK1G3,
CTCF, CTNND1, CTR9, CWC22, CXXC1, CYP2E1, DAAM2, DACT1, DAXX, DCP1B, DCTN2, DDX10, DDX54, DENND4C, DGAT1, DGKZ, DISC1, DNAJB14, DOCK5, DOCK7, DOK3, DPP8, DPP9, DRD1, DRD3,
DRD4, DSG3, DSP, DUT, DYNC1LI1, DYNC1LI2, DYNC2I1, DYRK2, E2F3, E2F8, E4F1, EBAG9, EEF1A1, EEF1A2, EEF2K, EEIG1, EEPD1, EFNB2, EHMT2, EIF2AK3, EIF2AK4, EIF3C, EIF3CL, EIF3H, EIF4B,
EIF4G1, EIF4G2, ELOA, EMSY, EPHA2, EPHB4, ERRFI1, EVL, EXD2, EXOSC10, EXOSC4, FAM50A, FAM53B, FBP1, FERMT3, FGD5, FGF2, FIZ1, FKBP15, FLNA, FLNC, FNBP4, FRY, FRYL, FUS,
GARRE1, GAS2L1, GAS7, GATA1, GIGYF2, GIPC1, GLI2, GLI3, GPATCH8, GPRIN1, GRAP2, GRWD1, GSK3A, GTF2F1, GTF3A, GTSE1, GZF1, H1-2, H1-3, H1-4, H1-5, H3C1, H3C10, H3C11, H3C12,
H3C2, H3C3, H3C4, H3C6, H3C7, H3C8, HADHB, HASPIN, HECTD3, HIC1, HIPK2, HMGXB4, HNRNPA0, HNRNPA1, HNRNPH1, HNRNPH2, HNRNPM, HOXA10, HRH1, HSD17B11, HSP90B1, HSPA1A, HSPA1B, HTT, ICE1,
IER3, IFT74, IGHMBP2, IKZF1, IKZF3, ILF3, IMMT, INKA2, INSIG1, INTS1, IRAK1, IRX5, ITFG2, ITGB1, ITPRID2, ITSN1, IWS1, JMJD6, KANK2, KAT7, KCNAB2, KCTD12, KDF1, KDM1B, KDM2B,
KHSRP, KIAA0930, KIAA1614, KIAA1671, KIF13A, KIF15, KIF7, KLF13, KLF16, KLF2, KLF4, KMT2B, KMT2E, KNOP1, KRT18, LARS1, LDB1, LDLRAD3, LIG3, LIMD1, LMNA, LMNB2, LNX1, LPP, LRCH4,
LRFN1, LYSMD4, LYST, MAP1B, MAP2, MAP3K2, MAP3K3, MAPKAP1, MAPRE3, MAPT, MARCHF6, MCOLN1, MED1, MEPCE, MEX3D, MISP, MKI67, MLLT6, MNAT1, MPO, MRE11, MRTFA, MTA1, MTA3, MTF1,
MTOR, MUSTN1, MVB12B, MVP, MYBPC1, MYH1, MYH13, MYH2, MYH3, MYH4, MYH6, MYH7, MYH8, MYLK, MYO18A, MYO3A, NAV2, NAV3, NAXD, NCBP2, NCOR2, NDC80, NDEL1, NDRG1, NECAP2,
NEK1, NET1, NFATC4, NHERF2, NHLRC2, NHSL1, NISCH, NOSIP, NOVA2, NOXA1, NPM1, NR1I2, NUCKS1, NUMBL, NUP107, NUP133, NUP153, NUP188, OIP5, ORAI1, OSBP, P3H3, PABPC1, PABPC3, PABPN1,
PAK6, PALLD, PAN3, PARP10, PAWR, PCGF2, PDLIM4, PDS5B, PELP1, PEX1, PEX11B, PFN1, PGAM1, PGAM2, PGAM4, PGD, PGM1, PHACTR4, PHC3, PHF6, PHGDH, PHKA1, PHKA2, PHKB, PHLDB2,
PHRF1, PI4K2A, PIANP, PICALM, PKD2, PKM, PKP4, PLD1, PLEC, PLEKHG2, PLEKHM2, PLIN1, PLPP7, PLXDC2, PLXNA2, PLXNA4, PNN, PNPO, POF1B, POLDIP3, PPAN, PPAN-P2RY11, PPFIBP2, PPIA, PPIP5K2,
PPM1G, PPP1R12A, PPP1R12B, PPP1R12C, PPP1R14B, PRAG1, PRAM1, PRDM13, PRDM2, PRICKLE3, PRKACA, PRKAG2, PRKG2, PRMT5, PRP4K, PRPF38B, PRR36, PRRC1, PRRC2B, PRRC2C, PRUNE2, PSMB6, PSMB7, PSMC4, PTH1R,
PTK2, PTPN13, PTPN14, PTPN18, PTPRU, PUM1, PWWP2B, RAB6A, RACGAP1, RAF1, RALGAPA1, RALGAPB, RANBP2, RAP1GAP, RASIP1, RASL12, RBBP6, RBM10, RBM12, RBM12B, RBM15B, RBM17, RBM26, RBM27, RBM33,
RBMX, RBMXL1, RBSN, RCC2, RELA, REPIN1, REPS1, RFC1, RFX5, RGPD1, RGPD2, RGPD4, RGPD5, RGPD6, RGS3, RHOA, RHPN2, RNF113A, RNF19A, RPL13, RPL36A, RPL36A-HNRNPH2, RPL36AL, RPL4, RPS2,
RPS20, RPS28, RPS6, RPS6KA1, RRAS, RREB1, RRP1B, RRS1, RTCA, RTKN, RUFY1, RUSC2, SAFB, SART1, SCAF1, SCAF11, SCAP, SENP2, SENP3, SETD1A, SETD3, SF1, SF3A2, SF3B2, SGIP1,
SH3BP1, SHCBP1, SIAH2, SIK3, SIPA1L1, SIRAL1, SIT1, SLC25A46, SLC4A4, SLC6A15, SLX9, SMN1, SMN2, SMURF2, SNAI1, SNIP1, SNRNP70, SNTA1, SNTB1, SNX1, SON, SORBS3, SOX4, SP1, SP3,
SPAG5, SPAST, SPATA31H1, SPCS2, SPICE1, SRCAP, SRGAP3, SRRM1, SRRM2, SRSF11, STARD13, STARD8, STIMATE-MUSTN1, STK11, STK11IP, STRN4, STXBP5, SUGP1, SUN2, SYNE1, SYNJ1, SYNM, SYNPO2, SYTL5, TAF7,
TAGLN2, TAGLN3, TANC2, TAOK1, TBC1D10B, TBC1D12, TBC1D2B, TBC1D5, TCOF1, TENM4, TENT4B, TEX14, THRAP3, TJP2, TMEM151A, TMEM245, TMEM51, TMEM94, TNK1, TNN, TNNT2, TNS3, TOP2B, TOR4A, TP53BP1,
TP53RK, TPI1, TRA2A, TRA2B, TRAF7, TRAFD1, TRIM22, TRIM28, TRPC1, TRPS1, TSC1, TSC2, TSC22D4, TTN, TUBA1A, TUBA1B, TUBA1C, TUBA3C, TUBA3D, TUBA3E, TXLNG, UBA1, UBR4, UBR5, UCKL1,
UFD1, UHRF1, UNG, UPF3B, URB1, URI1, USP24, USP45, USP6NL, UTP23, VAMP3, VASP, VAV3, VCP, VDAC2, WBP1, WDR11, WDR44, WDR62, WNK1, WT1, WWC2, XRCC6, YAP1, YTHDF1,
YY1, YY2, ZBTB10, ZBTB11, ZBTB24, ZBTB41, ZBTB43, ZBTB48, ZBTB7A, ZC3H10, ZC3H11A, ZC3H11B, ZC3H18, ZC3H4, ZC3HAV1, ZC3HC1, ZDHHC18, ZDHHC5, ZEB1, ZEB2, ZFP1, ZFP28, ZFP3, ZFP62, ZFP64,
ZFYVE19, ZFYVE28, ZKSCAN1, ZKSCAN3, ZKSCAN7, ZKSCAN8, ZMYM3, ZMYND8, ZNF106, ZNF121, ZNF143, ZNF146, ZNF148, ZNF182, ZNF184, ZNF19, ZNF219, ZNF224, ZNF225, ZNF226, ZNF23, ZNF232, ZNF234, ZNF239, ZNF24,
ZNF250, ZNF264, ZNF267, ZNF268, ZNF281, ZNF282, ZNF286A, ZNF296, ZNF3, ZNF311, ZNF316, ZNF322, ZNF324, ZNF324B, ZNF358, ZNF362, ZNF37A, ZNF384, ZNF397, ZNF408, ZNF417, ZNF444, ZNF460, ZNF48, ZNF503,
ZNF518A, ZNF543, ZNF552, ZNF569, ZNF574, ZNF584, ZNF586, ZNF587, ZNF600, ZNF611, ZNF614, ZNF623, ZNF629, ZNF638, ZNF658, ZNF660, ZNF668, ZNF687, ZNF689, ZNF691, ZNF7, ZNF740, ZNF77, ZNF771, ZNF787,
ZNF805, ZNF845, ZNF852, ZNF883, ZNRF2, ZSCAN12, ZSCAN30, ZSCAN31, ZSCAN5B, ZSWIM8, ZYX
